# syndromic X-linked mental retardation Hough type

Organism: Xenopus laevis
Source: Alliance of Genome Resources disease annotations
Evidence codes: IEA electronic annotation

A syndromic X-linked intellectual disability that is characterized by delayed development, intellectual disability, speech and language delay, and early-onset seizures and that has material basis in hemizygous or heterozygous mutation in the CNKSR2 gene on chromosome Xp22.

Associated genes (2):
- cnksr2.L (connector enhancer of kinase suppressor of Ras 2 L homeolog): implicated via orthology, IEA based on CNKSR2 (Hsa)
- cnksr2.S (connector enhancer of kinase suppressor of Ras 2 S homeolog): implicated via orthology, IEA based on CNKSR2 (Hsa)

Identifier: DOID:0080242
Synonyms: CNKSR2-RELATED CONDITION; Houge-type X-linked syndromic mental retardation; intellectual developmental disorder, X-linked, syndromic, Houge type; INTELLECTUAL DISABILITY, X-LINKED, SYNDROMIC, HOUGE TYPE; MRXSHG
Parent terms: is a syndromic X-linked intellectual disability
